Organism: Gallus gallus
Source: Gene Ontology annotations
Aspect: biological process
Evidence codes: IBA biological aspect of ancestor; IEA electronic annotation; ISS sequence or structural similarity

Genes annotated directly (4):
- LARGE1 (LARGE xylosyl- and glucuronyltransferase 1): involved in, IEA; ISS
- DES (desmin): involved in, IBA
- FXR1 (FMR1 autosomal homolog 1): involved in, IEA
- A0A8V0YZ16: involved in, IBA

Further genes annotated to more specific terms (38):
- ACTA1
- ACTN1 (actinin, alpha 1)
- AMBRA1 (autophagy and beclin 1 regulator 1)
- ANKRD1 (ankyrin repeat domain 1)
- BBS5 (Bardet-Biedl syndrome 5)
- BVES (blood vessel epicardial substance)
- CCNT2 (cyclin T2)
- CFLAR (CASP8 and FADD like apoptosis regulator)
- CHRNA1 (cholinergic receptor nicotinic alpha 1 subunit)
- CHRND (cholinergic receptor nicotinic delta subunit)
- CNTNAP1 (contactin associated protein 1)
- DLL1 (delta like canonical Notch ligand 1)
- DMD (dystrophin)
- FOXP2 (forkhead box P2)
- KLHL40 (kelch like family member 40)
- LEMD2 (LEM domain containing 2)
- LMOD3 (leiomodin 3)
- MEGF10 (multiple EGF like domains 10)
- MSC (musculin)
- MSTN (myostatin)
- MUSTN1 (musculoskeletal, embryonic nuclear protein 1)
- MYF5 (myogenic factor 5)
- MYF6 (myogenic factor 6)
- MYLK2 (myosin light chain kinase 2)
- MYLPF
- MYOD1 (myogenic differentiation 1)
- MYOG (myogenin)
- MYORG (myogenesis regulating glycosidase)
- MYORGL (myogenesis regulating glycosidase like)
- MYOZ1 (myozenin 1)
- MYOZ2 (myozenin 2)
- PAX7 (paired box 7)
- SELENON (selenoprotein N)
- SIX5 (SIX homeobox 5)
- SVIL (supervillin)
- TCF21 (transcription factor 21)
- TGFB2 (transforming growth factor beta 2)
- VPS54 (VPS54 subunit of GARP complex)

GO term: skeletal muscle organ development
The progression of a skeletal muscle organ over time from its initial formation to its mature state. A skeletal muscle organ includes the skeletal muscle tissue and its associated connective tissue.
Identifier: GO:0060538
Parent terms: is a muscle organ development
Child terms with annotated genes: skeletal muscle tissue development (38)
